Organism: Schizosaccharomyces pombe
Source: PomBase single-locus phenotype annotations

Genes whose perturbation gives this phenotype (6):
- pku70 (Ku domain protein Pku70): pku70delta (deletion, reporter gene assay) PMID:17724078
- exo1 (exonuclease I Exo1): exo1delta (deletion, reporter gene assay) PMID:17724078; exo1delta (deletion, reporter gene assay) PMID:19798055
- fbh1 (DNA helicase I, ubiquitin ligase F-box adaptor Fbh1): fbh1delta (deletion, Other) PMID:25165823
- iec3 (Ino80 complex subunit Iec3): iec3delta (deletion, reporter gene assay) PMID:28904333
- lig4 (DNA repair ligase Lig4): lig4delta (deletion, reporter gene assay) PMID:17724078
- cdc24 (DNA replication protein Cdc24): cdc24-ts (amino_acid_mutation, Not assayed or wild type, reporter gene assay) PMID:27729451

Phenotype: decreased minichromosome loss during vegetative growth
A cell phenotype in which minichromosomes are lost at a lower frequency than normal during the vegetative growth phase of the life cycle. Minichromosome loss occurs when one or both daughter cells do not inherit copies of a minichromosome from the mother cell, and may result from failure of minichromosome replication or segregation.
Identifier: FYPO:0003913
Synonyms: reduced minichromosome loss during vegetative growth
Parent terms: is a abnormal vegetative cell phenotype
